# SW872

Organism: Homo sapiens
Source: Harmonizome dataset GDSC Cell Line Gene Expression Profiles
Set type: cell line
Association: gene-cell line associations by differential expression of gene across cell lines
Measurement: gene expression by microarray

High expression (110):
UGGT2 SLC27A6 MMD RHOBTB3 TRPA1 PTPRA MED7 SMAD5 LIFR ENG CETP TNFRSF11B DHX29 KDM3B COLEC10 IL6ST ANGPT1 KIF20A BGN PDE5A PIEZO2 NPAS3 SLC6A16 NFAT5 ERAP2
DZIP1 RCAN2 NR2F1 GABRA2 PLA2G5 NEO1 ST3GAL2 KLF9 F2R MOCS2 SNTB2 LAMB1 NR1H4 IRF1 RARB ERCC8 ZNF75D SREK1IP1 DCHS1 BRD8 MXD4 TMEM100 PCNX1 ISOC1 TAF11
ADGRE1 SEPTIN8 EHD3 TBKBP1 GLB1L ARF5 VAMP5 PPIC HIP1 YTHDC2 ILK VASH1 THRA GLCE GANAB IDO1 CD1D ADD1 CDC25C CDC42SE2 TRIM23 ABCC4 DNAJB5 PDGFRB A2M
GMPR SNED1 TRIM5 SBSPON FOXF1 TPP2 DNAJC3 OLFML2B RARRES2 DENND5A RAPGEF6 HAUS7 ATXN7L1 FZD9 KIF3A PLPP1 GZMM ZKSCAN3 SNRPC CSRP1 GLI3 TYRP1 P3H4 CETN3 CYB5B
ATG12 LRRC17 EFNB1 NKX3-1 LOC650293 RDX DIXDC1 CTSF PLAAT4 TNS2

Low expression (103):
ASTE1 WDR33 SLC6A9 ABL2 ST8SIA3 TRPC7 H2AC13 DNAJA3 JTB PLEKHG6 GHITM ERN2 KLF1 NKX2-1 BIK SLC7A1 PTPRJ DPP6 TPST2 UNC93A COG2 MIP H2BC8 TMC5 LCP1
SLCO1C1 UGT2B4 CLCA4 ADCY2 NOP10 SMNDC1 PCDHGA11 VDAC2 HTR4 CA1 TM4SF20 ALDH3B2 XKR8 NRL ADAM3A CXCR2 CEPT1 RRP12 CD300C PFKFB2 ANGPT2 SLURP1 SUPV3L1 PTEN PAPPA2
PRLH AMELX FGF5 KRT23 TAAR5 IKZF5 UCK2 VAV2 PCGF1 POU6F2 ECEL1 MIA2 OSGEP DDX21 GABRA4 PGAM2 WAPL GCM2 FGF20 BRINP2 SCYL3 ERP29 ITIH2 TRAF3IP3 RAB40A
GTPBP2 TP53I3 TUBB1 PDCD11 TFB2M LRPPRC ABRAXAS2 LCK CYP2J2 CALML3 EIF3J CHRNA9 NOLC1 WNT10B XPOT SLC18A3 PAM16 FKBP5 IFNA17 CPM RNASE6 NAG18 RABGGTB ERC1 ATP8A1
YRDC TCP1 PAX2
